POU3F4 (POU class 3 homeobox 4)
Homo sapiens, ChEA3 tissue library, all tissues

Content: genes co-expressed with the factor in samples of this tissue

Co-expressed genes (300):
POU3F3, ZNF554, SRGAP3, L3MBTL2, TUBB2B, POU3F2, AC018638.1, ASTN1, FGFBP3, IRAK1BP1, HSDL1, MAGED4B, ANKRD20A1, TUBA1A, NR2F1, NPAS3, SOX9, FZD3, ID4, PIP4K2B, EN2, DPYSL5, NKAIN3, CTRC, SOX2,
GPATCH8, NREP, DCLK2, SEMA5B, TMSB15A, MAP2, FEZ1, CNPY1, ABI2, RP11-19G24.2, RUFY2, TTYH1, PFN2, STMN1, NOVA1, SPC25, RUFY3, SOX1, HSP90AA1, C18orf32, KIF1B, DRAXIN, RP11-648O15.1, PDCL3P6, JAM2,
OLA1P2, DZIP1, MED28P8, ELAVL4, GTF2IP1, TOX3, NCAN, FOXG1, MN1, QKI, AS3MT, VEPH1, CDO1, NCAM1, HDAC6, CEP104, EPHB2, ZNF536, ZC2HC1A, CCDC184, CRMP1, GUCY2GP, NUDT11, RPS3AP54, JPT1,
NLGN3, CCT6B, CTNNA2, YPEL1, HMGCS1, GNG2, MLLT11, TMPOP1, FGF22, ZNF225, GDAP1L1, ZNF793, RP5-1041C10.3, FSD1L, RFX4, CDH2, RP11-54D18.2, VANGL2, AUTS2, RFX3, HES5, HNRNPDL, CTD-2027I19.2, STOX2, TAS2R4,
ZBTB8A, SNCAIP, SETBP1, ST8SIA2, SYT11, SUMO2, MTATP8P2, RNF112, NKAIN4, SLC51A, MARCKSL1, HSPA1A, GPM6B, FNBP1L, ODR4, PAFAH1B3, PCDHB2, PSPN, CFAP210, SCIMP, SCN3B, RND2, ELAVL2, SCN1A, RCN2,
GRIA1, C14orf132, OPHN1, ABAT, TMEM108, PTN, ATAT1, SCHIP1, RPL35AP3, SOX4, PAK5, ZNF490, GSTA4, TAGLN3, SCRG1, JAKMIP2, MGC2752, TCAF2P1, KIAA0408, KIF21A, CLASP2, PATZ1, ZNF821, FAXC, H3-3A,
PTPRD, MTND4P30, TMSB15B, EIF1B, DCLK1, PHYHIPL, AC009967.3, ZNF70, ANKRD46, FOXA2, SOX6, ADGRB3, ZNF462, DPYSL4, RP11-382A20.3, RP11-566K19.12, CTD-2312P21.1, MIR9-1HG, BAZ2B, CBX5, ATCAY, SLC35E3, SALL3, ZNF677, TCF4,
MPLKIP, TRIM2, NHLH2, FTLP10, RP3-461F17.1, MAP3K13, ZNF445, RP11-153I24.5, PNMA1, SOX21, FIGN, LUZP2, LRRC4C, SVOP, ARMC10, PPFIA2, TMEM178B, NTRK2, PHF21B, BNIP3P37, RUNX1T1, SKA2, ZFP1, ZNF594, HES1,
BRD3, ZNF738, CHRNA7, DBX2, NSUN6, WSB1, ZNF829, FAM227A, KLHL9, TCEAL7, ARL3, TUBB3, PCDHB9, ZNF714, SHH, CTNND2, SCN3A, LIPG, CEP170, APBA2, COL28A1, RPAIN, RGMA, INA, CADM4,
KCNH8, EPHA3, TCF12, PTCH1, CEP135, EID1, RP11-34P1.1, CDKL3, NNAT, CSPG4P12, PBX3, ARNT2, ARHGAP21, MAGED1, RP11-390M11.1, MTCO3P12, CCDC171, FABP7, GPM6A, DNAJC18, KLF2P4, MED17, ORC4, GPC2, KLHL26,
ZNF300, PCDHA10, ENPP7P5, CHD7, BEX3, CSRNP3, RP11-15H20.8, BASP1, FRMD4A, CCDC191, SOX11, RP11-94D20.1, DOK6, YAE1, ATP1B2, MAST1, PGAP1, RP3-403A15.5, TSPAN11, HDIP1, DPYSL2, FAM110D, LRRN3, NTN1, ZNF506,
MAPK10, CTD-3088G3.8, SRRM4, HOOK3, HMGN2P4, GOLGA8T, FXYD6, MORN4, HECW1, CTD-2542C24.2, NME6, MRFAP1L1, RND3, H4C3, FAT3, TMEM169, POU6F1, DCX, CEP97, TUBB2A, TTC16, NRXN3, ZNF713, ZFP69B, CDH4
